Organism: Mus musculus
Source: Alliance of Genome Resources disease annotations
Evidence codes: IEA electronic annotation

Associated genes (1):
- Rapgef2 (Rap guanine nucleotide exchange factor (GEF) 2): implicated via orthology, IEA based on RAPGEF2 (Hsa)

Disease: familial adult myoclonic epilepsy 7
A familial adult myoclonic epilepsy that has material basis in a heterozygous 5-bp repeat expansion in the RAPGEF2 gene on chromosome 4q32.1.
Identifier: DOID:0111694
Synonyms: BAFME7; BENIGN ADULT FAMILIAL MYOCLONIC EPILEPSY 7; FAME7; familial cortical myoclonic tremor and epilepsy 7; familial cortical myoclonic tremor with epilepsy 7; FCMTE7
Parent terms: is a autosomal dominant disease; is a familial adult myoclonic epilepsy
